Cell type: Ganglion cell, Eye
Species: Mus musculus
Database: CellMarker 2.0
Cell Ontology: CL:0000740
Papers: Cell-Type-Specific Complement Expression in the Healthy and Diseased Retina. Cell reports 2019 (PMID 31775049)
Tissue: Eye
Condition: normal

Marker genes (1):
- Pou4f1 (POU domain, class 4, transcription factor 1): experiment (PMID 31775049)
